Organism: Homo sapiens
Source: ChEA3 tissue library, circulatory
Content: genes co-expressed with the factor in samples of this tissue

Co-expressed genes (300):
DYRK1B, BTBD2, DNAJC4, ZDHHC1, ZNF513, TMEM129, NISCH, CACFD1, SGSM3, ZBTB45, OPRL1, ZNF358, WBP1, ABHD17A, INPPL1, ZNF524, PACS2, FAAP100, NPDC1, MVB12A, EVA1B, MINK1, TSPAN9, P3H3, SGSH,
EVI5L, DLG4, SLC25A6, ZNF219, SLC33A2, PIP5K1C, ZBTB22, FAM171A2, TMEM25, PLD3, NHLRC4, PGLS, NCKAP5L, UBTD1, PSKH1, PLXNB3, CDC42EP5, SPPL2B, RXRB, WDR24, ANO8, VILL, LDB1, AP2A2, NUCB1,
TMEM94, GPR162, WFS1, MEGF8, TMEM150A, CDH24, PTOV1, DGCR2, LRP5, CHADL, TRMT2A, PLEKHG5, NME3, PNPLA6, MAN2B1, LRFN3, BBC3, VPS9D1, TBC1D22A, SGSM2, ZDHHC8, PPP1R37, FSCN1, CACNB3, FAM167B,
ZNF775, USP20, SAXO4, ZNF76, ZBTB12, SCRN2, FCGRT, FAM234A, MST1, MOGS, EXOC7, POLL, LZTR1, PLCD3, RFNG, ADAMTS7, MARK4, SLC12A9, CHST14, CPSF1, TAOK2, CUEDC2, BORCS6, EFNA4, MFAP2,
PPP1R9B, WDTC1, RP11-949J7.8, TSC2, EEF2, FAM89B, LZTS2, GIPC1, ENGASE, HSD17B8, MPND, FBXL9P, GRAMD1A, PPOX, FBXL19, MCRIP1, ABCD1, SUFU, HDAC7, BAHD1, CASTOR1, NPEPL1, CLEC4GP1, SHC2, ZNF771,
ZSWIM8, PPP6R2, KLHDC9, B4GALT7, RALGDS, CALHM2, SHARPIN, AP2A1, NAGLU, ZNF687, CPT1C, FIGNL2, BCKDK, SAMD14, CHMP6, CCDC61, MBOAT7, FRAT1, VWCE, ZNF428, GAA, LRRC75B, P3H4, FHIP2B, KIAA2013,
CHPF2, ZFTRAF1, ZBTB7B, TYK2, SH2B1, TMUB2, ACBD4, ACAP3, ZNF862, BOK, XRCC1, TRAF7, PRKAR1B, JUP, TMEM63B, ZER1, SPHK2, CORO1B, PRRG2, IVD, PIGZ, TMEM184B, PGAP6, TRPV4, TTC36,
MAPK12, RP11-162P23.2, KLC4, GNB3, MAPK3, CRIP2, TMEM79, TMEM256-PLSCR3, NHERF2, SEMA4G, PHETA1, TMEM259, ARRDC1, USP21, PWWP2B, SH3GL1, TMEM240, MAN2C1, ATF6B, B3GNT8, CYB5D2, CTXN1, TST, ZNF581, AK1,
GNA11, MTA1, RAB11FIP3, DEAF1, GPR108, FOXO6, B3GALT6, SPATA20, TECPR1, LEMD2, TNFSF12, ZNF575, KANK3, TCF15, GORASP1, PLEKHG4, MYPOP, CCDC159, GRN, MTMR9LP, PLXND1, TCIRG1, SNCG, TOR4A, ZMIZ2,
SMIM10L2A, IDUA, MPST, RFX1, OSBPL7, PCED1A, SSBP4, CASKIN2, TOLLIP, SPATC1L, FBXO10, SLC16A11, TTYH3, ULK1, SHISA4, COMT, APBB1, ARAP3, CERS1, GGA3, SIGIRR, DAB2IP, NACAD, HSD11B1L, ATG9A,
PRKCSH, FHOD1, SLC45A3, ABHD8, THRA, MICALL2, DUSP8P5, C16orf86, DAPK3, FADS3, MYL6B, WDR6, CARM1, HDAC10, GAMT, DBN1, ARVCF, GALK1, NLGN2, AC129492.1, TACSTD2, RNF208, MAPK7, FBXW9, RGS11,
TBC1D9B, IRF2BP1, NR1H2, INF2, TMEM121, PLD2, TNK2, TEPSIN, GJD3, SIPA1, ACTR1B, CC2D1A, MED25, TCEA2, ZNF444, STX10, DEXI, SLC39A13, RAB43, SLC25A29, ANAPC2, FZR1, OGFOD2, SNPH, TMEM115

Transcription factor: MXD4 (MAX dimerization protein 4)
